# SPIC (Spi-C transcription factor)

Organism: Homo sapiens
Source: ChEA3 tissue library, retina
Content: genes co-expressed with the factor in samples of this tissue

Co-expressed genes (300):
DUX4L7, CCL8, RP11-120K18.3, MMP12, IGHG4, IGHV3-30, HBA1, IGHJ1, IGKV1D-39, AC137527.2, DUX4L4, RP1-229K20.5, IGHV3-72, HSPE1P18, IGKV2D-29, RP11-515C16.1, TREML5P, IGHV1-18, IGHV1-2, IGHV2-70, IGKV2-29, CXCR1, IRF8, TRDV1, HBB,
ARC, NEK4P2, ASNSP6, IGHV3-21, CCL18, AC006499.2, RP11-450H5.3, GOLGA5P1, IGHV3-7, IGHV3-15, OR10AE3P, DUX4L8, TRAV6, MED15P3, TRIM51G, C2CD4B, IGHV4-34, LA16C-349E11.1, RP11-401E14.3, CD80, UBTFL7, CD300LB, CD300A, HBA2, RP11-386D6.3,
TRIM49D1, RP11-425D10.1, MS4A7, RHBDF1P1, TMF1P1, RP11-196I18.2, CCR1, ACKR4, TRAV8-6, LRRC30, HM190170.1, IGHV4-59, PLEKHG7, PRAMEF34P, CCL4L2, BATF, AQP9, IGKV6D-21, TRBV23-1, SSU72L1, CH17-60O17.5, PPP4R4, FCGR3A, THEMIS2, AC006499.3,
TIFAB, PCDHA14, COL3A1, RP11-720N19.1, IGKV1-27, RP11-618K16.4, PLEK, PRAMEF12, RAD51AP2, CROCC, IGHV4-39, CEP164, TRIM49B, SLED1, CXCL10, UGT1A11P, IGHV2-5, IGHV6-1, THBS2, SMG1P5, CACNA1S, RP11-313I2.5, CCL13, RP11-19H6.1, GNLY,
TBC1D28, AC005178.1, AOAH, LARP1BP2, DLGAP1, FMN2, ZDHHC4P1, SELE, IL18RAP, WNT2, SLC7A5P1, TAGAP, RP11-107K17.2, FHOD3, SFRP4, SALL1, IGHG1, RP11-465I4.3, RP11-689E3.2, RNASE6, TPSG1, CLEC4D, LRATD1, CD5L, RP11-432M8.12,
COX6CP17, NLRP6, IGKV2-24, IGKV1-5, RP11-19G24.2, RPL7P49, AC079355.1, IGHM, MSR1, DOCK9, IGKV1-33, TRBV4-1, TNFRSF4, SEC14L5, CACNA1B, OTP, PSTPIP1, SOX7, RP11-19G24.1, DUX4L20, DUX4L22, DUX4L23, DUX4L24, MS4A4A, CCDC88B,
NOD2, CDH5, CH17-60O17.7, RP11-505O17.1, CD53, NCF1B, LAPTM5, CT476828.20, COL15A1, FERMT3, RP11-340I6.5, IGHV1-69-2, RP11-107P7.1, RP11-185O21.1, CD14, DOCK8, TRIM49C, HLA-DRB4, ZNF646P1, MTCO3P23, SLC26A8, GAPDHP66, RP11-56P9.5, HLA-DRB1, CILP,
NBAS, RP11-331H13.1, AC073850.6, VWCE, OR7E18P, EXTL1, RP11-432M8.8, PIK3AP1, RP11-34E5.4, ST8SIA3, XXBAC-BPG116M5.17, CALCRL, PIK3CG, TMEM204, RAMP3, RP1-229K20.8, RP11-57A24.2, VWF, IGHV3-33, FOLR2, PRELID3BP1, LCN6, C5orf58, CT476828.21, CT476828.5,
CD36, AE000660.4, TRAJ54, CD209, DOCK8-AS1, TPSAB1, KCNG2, GAMTP2, ROBO4, SLA, HSPA7, RP5-1003J2.4, RAPGEF5, KATNBL1P5, RP13-395E19.2, AC006499.6, CARMIL2, MPEG1, FLT1P1, OR9G2P, TRAJ9, TRAJ37, PCDH12, RP11-667K14.8, RP11-115M14.1,
CUL1P1, LRFN2, IGF1, PLCB2, JAG2, CACNA1H, RPS6KL1, RP11-486B10.4, LMO3, CCDC92B, MYCN, CACNA1G, GEN1, ENOSF1, TRAV13-2, TM6SF1, MFAP5, RPL7AP65, HLA-DQB1, FCGR2C, CCNG1P1, RP11-601H16.1, CCL15-CCL14, AC090286.2, SSU72L6,
IGSF21, SMG1P3, FAM135B, ADH5P3, RP11-268I9.1, CTD-2526L21.3, SSU72L3, CYCSP38, GU182357.6, ADAMDEC1, KCTD9P1, TLR1, RP1-99E18.2, RP11-75L1.6, MYO1G, ADGRF5, IL2RA, CXCL9, TTC7B, CTSG, CH17-224D4.2, RP11-12D5.4, FCGR1CP, PSMA8, ANKRD18B,
OLAH, GS1-466O4.3, NPL, ZNF727, TRIM49, RGS18, ACE, HK3, CLEC10A, GVINP1, OR8I2, CMPK2, GPR183, CCL4, FGR, HNRNPLP2, RP11-758N13.3, RP11-757O6.7, ZNF462, NCF2, RP11-138C24.2, RSAD2, IGKC, TAF4B, LCP2
